Regulator: DMTF1 (cyclin D binding myb like transcription factor 1)
Species: Homo sapiens
Database: RegNetwork

Targets (4):
- CCND3 (cyclin D3)
- CCND1 (cyclin D1)
- ATF7IP (activating transcription factor 7 interacting protein)
- CCND2 (cyclin D2)
